# NEURODEVELOPMENTAL DISORDER WITH SPEECH OR VISUAL IMPAIRMENT AND BRAIN HYPOMYELINATION

Organism: Rattus norvegicus
Source: Rat Genome Database disease ontology annotations
Evidence codes: ISO sequence orthology

This disease is characterized by global developmental delay, impaired intellectual development with poor or absent speech, and variable abnormalities on brain imaging, including hypomyelination, cerebellar atrophy, and optic nerve atrophy.

Genes annotated directly (1):
- Cct3 (chaperonin containing TCP1 subunit 3): ISO from OMIM; ISO from ClinVar PMID:25741868

Identifier: DOID:9009300
Synonyms: NEDSVH
Parent terms: is a Vision Disorders; is a Neurodevelopmental Disorders; is a Language Development Disorders
